MAPK7 (Homo sapiens): relations recorded in MSigDB transcription factor motif sets

MAPK7 has its expression controlled by MAZ; NRF1; SP1.